Organism: Homo sapiens
Source: miEAA, GO Annotations indirect mature

microRNAs (3):
- hsa-miR-132-3p
- hsa-miR-16-5p
- hsa-miR-26b-5p

microRNA set: positive regulation of chromosome organization (GO:2001252)
